Organism: Homo sapiens
Source: Orphanet rare diseases and associated genes

Associated genes (5):
- EIF2B1 (eukaryotic translation initiation factor 2B subunit alpha): disease-causing germline mutation(s), PMID:20301435 PMID:15136673
- EIF2B2 (eukaryotic translation initiation factor 2B subunit beta): disease-causing germline mutation(s), PMID:20301435 PMID:15136673
- EIF2B3 (eukaryotic translation initiation factor 2B subunit gamma): disease-causing germline mutation(s), PMID:20301435 PMID:15136673
- EIF2B4 (eukaryotic translation initiation factor 2B subunit delta): disease-causing germline mutation(s), PMID:20301435 PMID:15136673
- EIF2B5 (eukaryotic translation initiation factor 2B subunit epsilon): disease-causing germline mutation(s), PMID:20301435 PMID:15136673

Disease: Cree leukoencephalopathy
Identifier: ORPHA:99854
Parent terms: is a CACH syndrome
